ZNF554 (zinc finger protein 554)
Homo sapiens, DoRothEA, low-confidence levels D and E

Confidence scale: A (highest, curated) to E (lowest, predicted from motifs or co-expression)

Confidence E, positive mode of regulation (678):
RTL8B, SPIDR, MED24, CEP112, C15orf62, CELF4, IGFALS, GTF2IRD2, RETREG2, STXBP2, UNC5CL, FAM120B, OXER1, POMT1, KLK13, DST, PPP1R1B, ADHFE1, LMF1, TARBP1, ADCK5, XAB2, PITPNM2, TKFC, NOXA1,
MIEF2, ATP1B2, MBLAC2, EPRS1, DPH3, VANGL1, PXDN, ARAP3, ACOT2, BCAT1, SEPSECS, ACSS2, SLC20A1, ALKBH4, DDHD2, VMAC, GDPGP1, CACNA1S, TUT1, FAM161B, ZNF837, NDFIP2, TTYH2, LCE5A, GPR146,
DCP1B, H1-7, ANKRD18B, SYNJ2, SH3BP1, ATG14, MRPS14, IQCC, C16orf86, TOP1, FAM47E, LCN10, MBD6, KRT25, HDHD5, CLCNKB, MED29, STMN3, BRF2, KRTAP12-4, VSIG10L, ZNF362, ZNF425, PARL, PIEZO2,
GON4L, RBIS, ZNF491, AP3M2, LAGE3, LZTFL1, AHSA1, MINDY2, ZNF25, LMAN2, ADAP1, KAT14, ZC3HAV1L, ORMDL1, RXRB, RPAIN, TMEM128, TTLL11, CCDC59, RNF103, DHRS4L2, CEP295, DDX39A, PHLDA3, DRC5,
SGK3, TBC1D14, TMEM220, KLHDC7A, NR5A1, DIXDC1, LDHA, RAB33B, HSPE1, PAXX, SETDB1, RAB19, TMEM213, VPS39, ZNF606, S100PBP, CCDC40, STX1B, SYPL2, RSPH10B, NDUFAF6, PARP15, PGAP6, TMCO2, HIP1,
NPM2, ASPSCR1, CYFIP2, ZSCAN31, POLM, STKLD1, RAB40B, CRB3, ERGIC1, PRAP1, DDX19B, ZNF346, SAP130, SPATS1, HEXIM2, NUPR1, MAP10, TRIM66, SEPTIN9, FKBP4, ZNF629, SLC2A9, ANKS6, ERVW-1, DAZL,
CDNF, UBTF, CEP170, GALNT15, NELFA, CLPB, DHRS13, GRID2IP, TSPYL5, SLC27A4, CD151, ZNF3, OXA1L, MICA, SKOR1, ASPDH, TNFRSF11A, MMEL1, ZNF446, TNRC6A, KHDC1, LDB1, SAPCD1, STIP1, HSPD1,
LUC7L2, OPN3, CRYGB, ZNF687, SLC9A8, PATZ1, CTPS1, TATDN3, INTS14, HERPUD1, GET4, PLCD3, HYKK, VPS33B, SMTNL1, CA14, HPCAL4, BOLL, HSPA8, ZNF439, HEXD, SOCS3, BBS4, NEIL1, SWSAP1,
SIRT5, CELF2, SUSD1, CIRSR, PLXND1, DOP1A, GRAMD1A, OBSCN-AS1, TUBGCP5, MKRN2OS, MUC4, TBC1D9B, RGS9BP, HPS4, DAXX, LRP6, TXNL4B, TSGA10IP, SERPINB9, ENTPD2, IQCF3, FBXO21, ANXA9, TMEM201, PIK3R5,
ZNF829, CHRNA4, SERPINH1, OCA2, CILP, ENOSF1, PIK3IP1, NEU3, SPHK1, SPECC1L, LTB4R, ARTN, TIRAP, GPR15LG, DHX57, CYB5D2, DMAC2L, PRPF38B, KRTAP10-2, GNL2, HSPH1, KCNK6, RBM12B, USP19, FTCD,
CEPT1, CABP2, NPEPL1, HCN3, ARHGEF9, EWSR1, ERMARD, DSN1, PLEC, CTNNBIP1, DBF4B, ME1, P2RY2, UEVLD, MRGPRF, ZNF33A, TGFBI, QRFP, DHX33, TMEM80, MTMR14, ARHGEF7, MBD1, CRIPAK, YWHAG,
TNS1, KCNJ11, GTF2IRD2B, UNKL, PPP1R21, PGPEP1L, PRIMA1, RAP1GAP, CES3, ZNF596, IL17F, KCP, TEDC1, GDPD5, KIAA0319L, HACE1, SYT17, H2BW1, PLXNA4, MS4A8, COA5, VDR, PRR23C, PLK5, HSD17B8,
WBP1, HSP90AB1, ICA1L, TGIF1, ZNF441, CCZ1B, DNAJA1, UBOX5, SH3BP2, CACNA2D1, ZNF512B, PI16, NOL4L, ZNF821, BAIAP3, DCK, FRAT1, LYRM9, KRTAP10-8, RCOR3, MTFMT, GLIPR1L1, PDX1, GFUS, SEL1L3,
AKR1E2, PAQR5, LRRC32, EIF4EBP3, LEFTY1, IDI1, MTMR3, DLG3, AFF1, HSD17B1, COG1, RMND1, IQCN, MARCHF6, EDN2, HOXB3, MAT1A, CLN3, ACBD4, SPG7, ZNF324B, TXNRD2, ZNF763, ZSCAN25, PSME3IP1,
DHX38, PDE6B, SPATA32, ZNF581, PCP2, FRS3, PHF20, P2RX1, SMTN, MFSD8, SMIM10L2B, ELAPOR1, POLR3G, C6orf136, KCTD15, PKDREJ, LRIG2, NPC1L1, CYP19A1, PHF7, C22orf15, PFDN2, EED, SLC35H1, HHATL,
PDCL2, BRD3, MAD2L2, TBP, KLHL22, CCDC190, ATG13, F7, MFNG, WDR91, UBE2F, APOBEC3H, GPSM1, BRICD5, VAT1L, AMFR, CES5A, TRIM37, ANAPC2, SLC12A9, PLPPR2, MAU2, GP1BA, TTC38, LY96,
NRDE2, SLC37A4, USP30, ZNF853, UBE3C, FCHO1, KANSL3, CITED1, COQ8A, CCNE1, NOS3, FAN1, UBR2, GEMIN4, DRAM2, ZBTB7C, LANCL2, HEXIM1, ATG2A, VMA22, HPSE2, NKAIN1, LCMT1, ARHGAP12, SNED1,
MASP2, KCNAB1, FAM209A, CHN1, TUBB3, HTATIP2, KIAA0513, HAVCR1, PARP2, MTSS1, ZNF77, CD300LB, AGPAT1, AHNAK2, CCDC106, ZNF530, CCZ1, ARHGAP45, UPK3B, CRB2, PRMT7, PIWIL1, DMRTA2, ACP6, EPX,
RTL8C, SLC25A38, PLTP, SUV39H1, ERCC2, PEX11B, FCGBP, PGLYRP2, ZIK1, PLCB4, PPIL2, ANKRD13A, SAMD10, TNF, COQ6, ATP6V0A1, SHISA9, ZNF467, PIGO, SLC25A48, ANGEL2, TTC34, FCSK, ELOB, PIM1,
DOCK6, SMTNL2, TFG, MPV17L, NMRAL1, AJAP1, FNDC3B, PPTC7, ZNF16, EXOC3, PHKA2, MYLK3, TCTN2, VPS11, BRPF3, ABCD4, WNK2, RGS3, HHIPL2, UBA1, CISD3, CARF, NFATC2IP, GREB1, FGF11,
JPT2, DNAJC1, DHCR24, PMS2, ZNF396, FBXO36, SART3, CAPN3, ZFAT, TMEM62, SALL3, NTN3, PTPRF, TAB1, URAD, ZNF500, CNPPD1, ZKSCAN3, CA7, TTC7A, CDS2, IMPA2, LYSMD3, ERMAP, JADE2,
TRIM63, CLCC1, KLK6, NSMCE4A, NUTM2D, MDN1, SLC2A11, LIMS2, STYXL1, INCA1, OSGIN2, BBS2, ZNF843, GPR137, TAF13, PARN, NR1I3, SIRT3, ZNF212, VPS52, WIPI2, FSCN1, ALKBH3, ZNF7, ASTE1,
ARIH2OS, CCHCR1, PORCN, ACADSB, COL5A3, BCKDHA, SP140L, BCAR1, HSPA5, DHRS12, FAM9B, TECTA, TPPP, CCL28, TRMO, SPACA7, CALHM2, CNPY1, ZKSCAN4, SUOX, FFAR2, OR2G3, ANKDD1A, ZNF839, PRSS36,
PLEKHG5, TBC1D16, CD68, SYS1, OR52R1, LY6D, TAF6L, GBA3, ZNF226, TRAPPC14, SLC47A2, OMP, LCN6, INHA, APOM, FXYD6-FXYD2, PGBD1, SMIM19, ZNF784, OR2L3, PIGL, POPDC3, SEMA5B, CENATAC, C17orf75,
CAPS, OLIG2, CCNA2, TMEM191B, GPER1, UBE3A, TRAPPC6A, AP5B1, PEX1, STK31, ZNF599, CCL19, GATA4, LASP1NB, BIN2, ALDH3B1, GIGYF2, ZNF517, EAPP, NAGLU, FER1L5, ASAP3, TM9SF4, ICE2, GLB1L3,
ERCC3, NOS1, CCT6B, FGF8, PDHA1, VCL, HBS1L, CPAMD8, SLC39A4, PASK, PHLDB3, LETMD1, SPTBN4, GRK2, KIF22, HSP90AA1, MCCC1, LDLRAD2, CLPP, TRAF7, EID2B, SLC12A4, PHF12, CHAF1A, FN3KRP,
FBRS, C14orf93, COPS9, LTB, FAM217B, NUP214, MROH1, SLC35E3, ZNF383, DDB2, NRBP1, CORO2A, HACL2, IFNAR2, SLC16A11, HNRNPR, KCTD3, WDR88, GIGYF1, TMEM191C, SPSB3, DCAF15, RHOBTB2, CIRBP, FXYD6,
ACBD7, GRIN2C, RLF
